Set: NB10
Species: Homo sapiens
Database: Harmonizome dataset GDSC Cell Line Gene Expression Profiles
Set type: cell line
Association: gene-cell line associations by differential expression of gene across cell lines
Measurement: gene expression by microarray

High expression (547):
GUK1, RBBP5, GPATCH8, MORC2, SMG5, DEDD, PIAS4, SMG7, PPP1R10, AEN, ARC, YY1AP1, ZNHIT2, CCDC57, URB2, FAM110D, SLC6A2, PRPF6, ZBTB22, RNF40, R3HCC1, PSKH1, MRPS2, BBC3, NUBP2,
SYNPO2, PRPH, GOSR1, TIPRL, LARP1, EDA2R, NSUN6, CDKN1A, TSSC4, ARHGDIA, CASZ1, RPAP1, ARVCF, KDM6B, PPRC1, RPRD2, FBXL15, EDF1, MTPAP, CDC34, MRPS34, IPO9, DDX49, TIMM13, PRPF3,
ZNF408, EPRS1, PAM16, POLR1B, PAQR6, TUT1, ZNF593, RABIF, CRABP1, MIER2, SCAND1, MTX1, CEP170, TRMT112, SLC25A44, MAT2A, TBCC, METTL13, TMED1, RNF2, PTGER1, CAMSAP2, WIZ, ANGEL2, KLHL28,
DDX6, RNF25, CRTC1, DOK4, LINC00652, NRG2, CEP350, PDCL, PI4KB, COX7A2, ZZEF1, PRCC, SOX18, HTR1E, YJU2, RANBP3, ELOB, ABCC10, NDUFB7, SLC38A12, POLR3D, RO60, HAND1, TWNK, ACBD3,
MED18, ISG20L2, HARS1, TH, PAK1IP1, SAFB2, DCAF7, ARHGEF11, HEY1, CD2BP2, IGF2-AS, TLX2, CHERP, MYCNOS, FEV, APBB3, LONP1, SLC35E1, NFKBIL1, MAP1A, ALG13, ASTN2, EPN1, CDON, FBXO31,
MZF1, CRCP, CHAC1, LDB1, GAP43, PEX16, KHSRP, TULP4, LRRN2, LSG1, RBM8A, NDUFA7, ZBTB3, SNRNP200, NTRK1, NOP10, SEC24C, POPDC2, ESRRG, MRPL12, MRPL46, THUMPD1, YJU2B, TFAP2B, MED13,
TBCE, RUNX1T1, POLRMT, HTN1, ZNF528, AGAP4, PRR7, SETDB1, DBH, MTMR9, EPS15L1, ZNF672, CHD4, SHOX2, NAB2, SPEG, LRRC14, KCNH2, CDC42BPB, PPP1R13B, ZNF34, MAPK8IP2, ADGRL1, JMJD4, CALHM2,
POLR1C, HHAT, MSTO1, HAPLN2, ARL17A, FLAD1, SHC3, NKIRAS2, OAZ3, ZNF263, IER2, SRRM2, GDF15, TRAPPC9, PRR14, PES1, NSMF, PPAN, TMF1, RBM15, HTT, PRRC2A, UMOD, TNPO2, DOLPP1,
RGS5, STRA6, TRIAP1, CHRNA3, RALGDS, MTHFD2L, CEP164, PTGIR, FDXR, IL11RA, TJAP1, CSNK1D, NUDCD3, RAB4A, COLEC11, KLHL20, KLF7, DLK1, MRPL41, KDM5B, PIGQ, PSEN2, CYB561, SNAPC2, MRPL9,
FAM50B, RRP15, SLC2A8, FKBPL, NIPA2, WNT3, FAM53C, PKD1, MTR, PHF21A, P2RY11, CIAO3, SLC18A1, PCDHA9, NPY, PFKFB1, TBX19, HEATR1, HNRNPUL1, MAB21L2, NXPH4, U2AF2, GARRE1, HMBOX1, MAP3K19,
GAL, KAT6B, MSX2, DOHH, RHOBTB2, RBM22, ARHGEF2, UNC5C, ZNF768, AQP8, ZNF473, CHD9, CBX4, EIF4E2, HOXD11, SH3BP2, NKX2-5, KCNJ8, RAB3GAP2, VIP, ST3GAL2, CDH10, PDCD11, JMJD6, PCNX2,
DDX27, ATP6V0A1, TMC6, RXRB, ZNF609, RPL37A, PLPPR2, DUSP8, JUND, COX10, RRP12, DRP2, PICK1, BYSL, FBXO42, TAF5L, PTGES2, GADD45G, PRLH, CIRBP, NES, RPS6KC1, ATF5, PPP6C, SH3PXD2A,
RNPS1, TRAF4, BRD2, FARSA, MUM1, TBX2, CCR10, SF3B4, HCRTR2, CACNG4, POLR2C, PSD, FOXO3, SUGP1, STOML1, HSD17B1, LMO1, FANCC, CLEC4E, LARP6, CHSY1, SUPT5H, GIT1, BRF2, ZNF467,
HIF1AN, BRD9, NIPBL, PTP4A3, GBF1, PSMB1, ADRA2C, FGF16, DDX28, CINP, GMEB2, NUP43, TMEM161A, TBC1D10B, SV2A, TEX13B, SIRT4, MED16, NGRN, TMPRSS5, SNX9, NUCKS1, TRIM8, ADAR, TIMM17A,
EPB42, PLD3, SH2B1, MACROH2A2, CRH, ISLR, FAM30A, ASB6, TXN2, CUEDC2, WRAP53, ENG, NFE2L1, LSM7, MYOM2, ABL1, RPS6KB2, ZNF562, ZNF669, WNT6, CHRNB4, SMARCA4, SNRPE, PLA2G2E, SGSH,
PTRH2, CDC14A, SON, B4GALT3, PCBP4, MLST8, NPR1, TANC2, DICER1, UTY, ADAMTS3, CLPP, PMF1, BICD1, SV2C, BRPF1, COPS7B, MXRA8, INTS6, RGS16, FTSJ3, BICRAL, VGF, ZRSR2P1, UBAP2L,
LDHAL6B, XPC, PPP2R1A, PHOX2A, RPL36, SNW1, STK11, SLC6A11, ARID4B, ARSF, MDC1, HCG18, ZFTRAF1, NDUFS7, DKFZP564C152, THADA, ITGA8, DPM3, TCP10L3, PMFBP1, KLHL25, TNFRSF10B, SCO2, CIAO2B, FSCN2,
DNAJB5, LRRC41, GPATCH4, TMEM163, MAP1S, STRADA, SH3TC1, HIC2, ROBO2, SRY, MGRN1, GPR162, GTF3C1, NPBWR2, BGLAP, CCDC40, TTC13, PLCB2, FANCF, NME3, SPOP, GABPB1-IT1, F8A1, SAP30BP, ABHD17A,
MMP15, MEG3, TAF11, CRISP1, GALR3, RGS9, HNRNPL, POP7, UBN1, INTS5, ERI2, LRP3, TMEM94, TNFSF8, NAV1, ATP5MC1, ZNF335, RSAD1, RGL1, IGSF9B, DNAH3, TLE4, PGF, RUSC2, FES,
DEFA6, CAMK2D, ELOA, MTMR8, PLK3, UBE2D4, TCF25, CDC5L, AP3D1, NBEA, COQ4, MRPS18B, RBFOX2, PLXNA2, CCDC70, POLR2I, EMC6, FCAR, GPATCH1, HAX1, GTF2F1, CARS1, TIMM22, SSR2, CNTFR,
SMARCD2, EPOR, QTRT1, GON4L, PHLDA3, DDX56, TIMM17B, ABCF1, FGD1, BRD4, CDC42BPA, SLIT3, NT5C, CIAPIN1, KCTD2, H3-3A, CNGA3, NEFL, BAG5, LMBR1L, ZNF444, EMILIN1, CDC42SE1, LENEP, SECISBP2,
RHBG, NDUFA13, IGF2, RTEL1, TERF2, CNOT2, NANOG, NDUFS2, CDC42SE2, KPNA6, NVL, OTULINL, FBXO11, PPARD, MAZ, EGLN2, MRM2, CARD9, KDM8, HLX, SCD5, ZNF764

Low expression (234):
DHRS12, HAT1, CLCN2, ACOT13, GLE1, GRHPR, COMMD8, RIDA, PRDX3, H2BC4, PSMG2, SP100, ERP44, MPI, CAB39, LTA4H, RANGAP1, VPS26C, PSME1, CMPK1, CFTR, RAP1A, TMEM126B, NDUFB5, PSMA3,
NAGPA, MDH1, PSMC2, RAB28, EEA1, MAN2B2, PSMA5, USO1, MRPS6, DBI, RBBP7, ZBTB6, TMEM59, RHOA, OR7E37P, PIK3C3, SDHB, ATF1, BACH1, ABHD3, MTHFD1, SELENOT, MFN1, IFT140, STAT1,
WIPI1, PSMA2, GSTZ1, ZWILCH, CNBP, RFC1, WASHC5, KAT5, ITGA2, FBXW2, DPM1, IRAK4, RPL11, PSMD6, NIPSNAP2, ACAT2, MYC, SELENOF, PTPN2, TPK1, SLBP, TMEM38B, POLR1E, DMAC2L, ATG3,
RAD23B, DNAJB6, RNF170, PTGES3, ITGB1BP1, PERP, MMP8, HNRNPF, CHMP2B, SAMD9, LHPP, UNG, CALCOCO2, CTSZ, XPO1, ERCC8, APPL1, NXN, PSME2, ACYP2, CDC45, PIGN, CBL, KCNE2, TMEM50B,
XYLT2, MRPS22, FA2H, EED, MRPS15, SEC14L5, MOB1A, TFF2, PRKRA, NDUFV2, TMBIM1, INSIG1, VCPIP1, NCAPG2, RNASET2, CD2AP, FARP2, BCKDHB, MRPL39, RBM7, ACTR3, NMU, ZNF442, CHMP1B, PARP4,
NACA, TMEM50A, CDC50A, CNTNAP3B, CHRNA1, DLG3, ASH1L, APIP, ARPC3, SRSF1, UCHL3, DAP, HPRT1, TRAM1, IMPDH2, PDCD10, EDAR, NPC2, ERP29, PHKA2, CCR2, PLA2G1B, ST8SIA1, STXBP3, PTER,
SPCS1, OAS3, CAPRIN1, KPNA4, ACOT8, MAP2K1, KLHDC2, NUDT21, PRKCD, RNF126P1, ANKRD27, RNF103, ZNF706, UGP2, PFDN1, RNF146, PDE6B, CD46, NIPSNAP3B, CDR2, PSMA1, PRDX1, PUS7L, APOL3, TTC33,
FECH, VRK2, SNX13, LACTB2, PTPRCAP, INHBA, CPOX, POLA2, MPPE1, MCFD2, CNTRL, ACO1, CCT4, GCLM, ANAPC10, PRPS2, NIT2, SH3GLB1, NUP37, HMGA2, TRPV6, BET1, OXSR1, SYPL1, GCA,
RAPGEFL1, HP1BP3, LIPG, RHEB, BAG4, COL4A3, ADAM21, SOD1, EIF4B, CHMP3, SS18L2, ZNF322P1, BBS7, ODF2, ZBTB25, ULK4, LAP3, USP18, GTF2E1, TM9SF2, OSR2, ELAC1, LSM8, STAM2, MANBA,
STATH, ARFGEF2, TMEM123, OSBPL7, HLA-DOA, SCP2, MAT2B, AMPD3, API5
